Gene set: GOBP_REGULATION_OF_PLASMA_MEMBRANE_REPAIR
Species: Homo sapiens
Database: MSigDB 2026.2.Hs, GO biological process
Description: regulation of plasma membrane repair
Exact source: GO:1905684

Members (6):
- AHNAK (AHNAK nucleoprotein)
- ANXA2 (annexin A2)
- MYH9 (myosin heavy chain 9)
- RAB3A (RAB3A, member RAS oncogene family)
- S100A10 (S100 calcium binding protein A10)
- SYTL4 (synaptotagmin like 4)
